Kinase: ABL1 (ABL proto-oncogene 1, non-receptor tyrosine kinase)
Organism: Homo sapiens
Source: KEA3, PhosphoSitePlus 2021 library
Content: substrates from PhosphoSitePlus

Substrates (95):
ERCC6 PXN STK3 SRCIN1 CAV1 NUMA1 ARHGDIB CRKL YAP1 CEBPB PLCG1 WASF3 SPTLC1 RAPGEF1 CTTN MYLK DDX5 NFAT5 PRKN STK4 NCOA3 WAS MAVS ESR1 PIK3AP1
TP73 CDC73 GMFG PDGFRB SNW1 CASP9 ERRFI1 TRIM33 CTNNB1 LGALS3 RBM39 AHSA1 ANXA1 LASP1 CKMT1B MET PDK1 TBX21 FOXA1 JUNB HIPK2 TOP1 RAD52 DNM1L MDM4
PLSCR1 SNCA TP63 ESR2 BCR RACK1 EGFR PPARG BTK HDAC2 PRKD1 DDB1 RAD51 MDM2 NFKBIA JUN STX17 SORBS2 ABL1 RB1 ROBO1 GMNN VAV1 ABL2 IRF3
CHCHD2 CD19 CAT PLK1 ABI1 MYC ATR RAD9A YY1 PSMA7 GPX1 EMD CRK NCK1 CDKN1B HRAS PLEKHG2 MUC1 ZAP70 KAT5
